microRNA set: negative regulation of mast cell degranulation (GO:0043305)
Species: Homo sapiens
Database: miEAA, GO Annotations indirect mature

microRNAs (36):
hsa-miR-6781-3p, hsa-miR-6749-3p, hsa-miR-22-3p, hsa-miR-1207-5p, hsa-miR-7150, hsa-miR-7109-3p, hsa-miR-6792-3p, hsa-miR-6817-3p, hsa-miR-6809-3p, hsa-miR-148b-3p, hsa-miR-216b-5p, hsa-miR-588, hsa-miR-6505-5p, hsa-miR-7844-5p, hsa-miR-4701-5p, hsa-miR-6877-3p, hsa-miR-3187-3p, hsa-miR-627-3p, hsa-miR-548s, hsa-miR-4753-3p, hsa-miR-2682-3p, hsa-miR-6787-3p, hsa-miR-4637, hsa-miR-6736-3p, hsa-miR-4736,
hsa-miR-6819-3p, hsa-miR-4691-5p, hsa-miR-216a-5p, hsa-miR-335-5p, hsa-miR-501-5p, hsa-miR-128-3p, hsa-miR-4763-3p, hsa-miR-340-5p, hsa-miR-4695-3p, hsa-miR-130b-5p, hsa-miR-4435
